Organism: Mus musculus (genes given as human orthologs)
Source: ChEA3, literature ChIP-seq library
Content: genes bound by the factor in one published ChIP-seq study

Putative targets (980):
A2M AAAS AANAT AASDHPPT ABCG2 ABHD11 ABHD16A ABHD2 ACKR3 ACOT9 ACP6 ACSBG2 ACTN4 ADAM19 ADAMTS7 ADGRA2 ADIPOR2 ADRA2A ADRB2 AGPAT1 AGTRAP AHCY AKAP1 AKAP12 ALCAM
ALDH1A2 ALDH2 ALG12 ALG13 AMPD3 AMT ANGEL2 ANK3 ANKRD1 ANKRD10 ANKRD52 ANP32A AOX1 APOA1 APOA2 AQP11 ARF4 ARHGAP12 ARHGAP26 ARID3B ARIH2 ARL6IP5 ARMCX1 ARRB2 ARSA
ASNS ASPHD2 ASXL1 ATCAY ATP1B1 ATP5IF1 ATP5MC1 ATP6V0A2 ATP8A1 AURKA AURKB B3GAT3 B3GNT2 B3GNT7 B4GALT1 BACH2 BAG2 BAIAP2 BASP1 BCAR1 BCL3 BHLHE41 BIRC2 BIRC6 BLNK
BLVRA BMI1 BMP4 BPHL BRCA1 BRD2 BRMS1 BRMS1L BRPF1 BTBD9 BTN2A2 BUD23 CACNA1C CACNA1E CACNA2D1 CACYBP CALCOCO2 CALY CAMK1G CAPSL CASP3 CASQ2 CBR3 CBX1 CBX5
CBX7 CCDC12 CCDC28A CCDC38 CCDC60 CCDC85A CCKAR CCN2 CCNF CCR6 CCT8 CD180 CD24 CD274 CD37 CD38 CD3E CDC25C CDC42EP4 CDC45 CDCA2 CDCA3 CDH20 CDH3 CDHR1
CDK11B CDK5R2 CDK6 CDKN1B CDX1 CELA2A CELSR1 CENPA CEP57 CEP70 CERKL CFC1 CHAT CHCHD1 CHCHD3 CHD9 CHEK2 CHML CHMP1B CHST10 CITED2 CKAP2L CKS2 CLPB CMKLR2
CNOT10 CNR1 CNTD1 COA3 COBL COL18A1 COL4A2 COMMD3 COPS4 COPS7B COQ5 COX10 CREB3 CREG1 CRELD2 CRIPT CRIPTO CSAD CSRP1 CST3 CSTF1 CTBP2 CTDSP1 CTNNA1 CUX1
CXXC4 CYB561 CYB561A3 CYP2U1 DAB1 DAPK1 DAPP1 DBF4 DCAF11 DCTN6 DCUN1D3 DDAH1 DDX56 DEFB1 DENND2C DGKE DHPS DHRS3 DIDO1 DIO3 DIXDC1 DKK1 DLL1 DLL3 DLL4
DNAI3 DNAI4 DNAI7 DNAJB6 DNAJC30 DNAJC7 DNAJC8 DND1 DNMT3A DOK5 DPPA3 DPYSL3 DPYSL4 DST DUSP12 DUSP6 DYNC1I2 DYRK3 E2F4 ECT2 EDN1 EEF2K EGF EI24 EID3
EIF2AK3 EIF2B5 EIF3K EIF4A2 ELAVL2 ELK3 ELMO1 ELOC EMB EMC4 ENAH ENC1 ENPP3 EPC1 EPC2 EPCAM EPHX2 ERAL1 ERAS ERCC1 ERP44 ESRP1 ETFRF1 ETV1 ETV5
EVX1 EXOC3L1 EYA1 F11R F13B FAHD2A FAM120C FASTKD2 FASTKD4 FBF1 FBP1 FBXL8 FBXO15 FBXO27 FCGR2B FEM1A FGB FGD4 FGF4 FGF5 FGFBP1 FGFR2 FIGN FKBP7 FLAD1
FLCN FLNB FLRT3 FN1 FRAT2 FRS2 FRS3 FTH1 FTSJ3 FUBP3 FXYD4 FYRD1 FZD10 FZD2 FZD8 GABBR1 GABRG1 GAD2 GADD45G GALNT1 GALNT14 GALR2 GBP1 GBP5 GBX2
GCHFR GCLM GIPC2 GJA1 GJA9 GJB3 GJB4 GJB5 GLRX2 GLUL GNPNAT1 GNRH1 GOLPH3L GOT1 GP5 GPA33 GPC4 GPD2 GPR139 GPR152 GPR19 GPR83 GRAP2 GRHL3 GRK3
GRSF1 GSC GSR GSTA4 GTF2A1 GTF2H4 GTPBP4 H1-5 H3-3B H3C11 HARS2 HAS2 HAS3 HCK HDAC10 HDGF HESX1 HEXB HEXIM1 HHIP HINFP HLF HMGCR HMMR HNF4G
HNRNPA1 HNRNPDL HNRNPL HOXB1 HOXB13 HOXD12 HOXD4 HPS1 HS3ST3B1 HS6ST2 HSD17B11 HSDL2 HSF4 HSP90AA1 HSP90AB1 HTR1B HYAL1 HYAL3 ID1 ID2 IDH1 IDUA IER5 IFITM1 IFITM2
IFITM5 IFNGR2 IFRD1 IGF1 IGF2BP3 IGFBP2 IGFBPL1 IL10 IL13 IL18RAP IL20RA IL2RG IL6ST INVS IRX1 IRX4 ITGA1 ITGB3BP ITGB6 ITPK1 JARID2 KAT2B KAT7 KATNAL1 KBTBD3
KCNB1 KCNE2 KCNH7 KCNIP2 KCNMB2 KCNRG KCTD9 KDM2B KDM4A KDM5B KDM8 KHSRP KIFC1 KIFC3 KIT KLF2 KLF5 KLF9 KLHDC7A KLK1 KLK7 KMO KMT2B KPNB1 KRT1
KRT17 KRT23 KRT85 L3MBTL2 LAMC1 LAMC2 LARGE1 LDB1 LDHB LEFTY2 LENEP LGI1 LHX1 LHX5 LIPH LMAN2 LMBRD2 LMO4 LNPEP LPAR4 LPAR6 LPP LRIG3 LRPAP1 LRRC2
LRRC34 LRRN2 LRRTM3 LY96 LYRM1 LYSMD3 M6PR MACO1 MAL MAP1LC3B MAP3K3 MAP4K1 MAPK4 MAX MB MBP MBTPS2 MCEE MCL1 MCM3 MCTS1 MDH1B MED12 MED19 MEOX2
METTL6 METTL9 MGAT3 MGAT4C MIB2 MIER1 MIF MIX23 MLLT6 MLXIP MMACHC MOB4 MOBP MPHOSPH10 MREG MRPL37 MRPL50 MRPS23 MRRF MS4A10 MSC MSH6 MSLN MSX2 MTA2
MTHFD1 MTMR12 MTRF1L MTSS1 MTUS1 MYBL2 MYCN MYH9 MYO1G MYO5A MZF1 NAA80 NABP2 NANOG NBR1 NCK2 NDC1 NDUFB2 NDUFS5 NDUFS8 NECTIN3 NEFL NEIL2 NEK8 NEURL1
NEUROD1 NEUROG1 NFE2L2 NFE2L3 NFIB NFKBIA NHEJ1 NICN1 NID2 NINJ1 NIT2 NKIRAS2 NKX2-2 NKX3-2 NODAL NOLC1 NOSIP NOSTRIN NOTCH4 NPTX2 NQO1 NR0B1 NR3C1 NRAS NRSN1
NSF NSMAF NTN1 NUCKS1 NUDCD2 NUDT13 NUFIP2 NUP35 NUP58 OAS2 OAZ2 OGT OLFML2A OLIG2 OMA1 OSR2 OTOP1 OTUD7B OTX2 PACS1 PAK4 PALM2AKAP2 PAQR3 PAQR7 PARK7
PARP6 PATJ PATZ1 PAX6 PAX7 PCCB PCDHGA11 PCDHGA9 PCDHGB6 PCDHGB7 PCDHGC4 PCDHGC5 PCGF2 PDCD7 PDE6D PDE6H PDGFA PDGFC PDK1 PDLIM1 PDPK1 PDPN PDYN PEF1 PGAP6
PHACTR1 PHC1 PICALM PIDD1 PIGF PIP4K2A PIPOX PITPNB PKIA PKMYT1 PKN3 PLA2G10 PLA2G4E PLAT PLAUR PLCE1 PLEKHA1 PLEKHA3 PLEKHF1 PLEKHF2 PLEKHG3 PLIN3 PLPP1 PLRG1 PLSCR1
PMPCB PNPLA2 POFUT4 POLG POLR3B PORCN POU2F1 POU5F1 PPHLN1 PPIL2 PPIP5K2 PPM1A PPM1B PPP1R14D PPP1R15B PPP1R1A PPP2R2A PPP2R2B PPP2R5B PPP6R3 PQBP1 PRAP1 PRCC PRIMPOL PRKG2
PRMT8 PRPF3 PRPF31 PRPS1 PRR11 PRR13 PRRG2 PSAT1 PSMB3 PTCH1 PTF1A PTGER2 PTGES PTGFRN PTPN12 PTPN3 PTRH2 R3HDM1 RAB20 RAB38 RAB8A RAD54L RAE1 RAI1 RAI14
RALGPS2 RALY RANBP1 RANGAP1 RARG RARS1 RASGRP2 RAX RBBP5 RBBP7 RBM14 RBM18 RBM41 RBM6 RBMX RCN1 RDX REEP3 RERG REST RFX1 RFX4 RGS14 RGS16 RGS20
RHBDD2 RHD RHOF RIF1 RIGI RLIM RMND5B RNF10 RNF13 RNF182 RNF41 RNF5 RNFT2 RNMT ROR1 RPAP1 RPE RPL10 RPL37A RPLP2 RPP25 RPS10 RPS21 RPS26 RTP4
RUNX1T1 RXFP3 RYBP S1PR5 SAA3P SACS SALL1 SALL3 SALL4 SAPCD1 SARS1 SASH1 SASH3 SATB1 SCGB3A1 SCGN SCRT1 SDC2 SDCCAG8 SDHB SEC61G SECISBP2 SELENOK SERINC5 SERPINB13
SESN3 SEZ6 SFRP1 SFTPD SGK1 SHC1 SHC4 SHE SHF SHISA2 SHKBP1 SHOC2 SHROOM3 SIN3A SINHCAF SIRPA SLC11A1 SLC12A2 SLC12A4 SLC13A2 SLC15A1 SLC18A3 SLC19A3 SLC1A3 SLC20A1
SLC25A1 SLC25A17 SLC25A20 SLC25A21 SLC25A36 SLC25A40 SLC25A5 SLC25A51 SLC27A2 SLC35B4 SLC35F2 SLC39A14 SLC44A4 SLC5A1 SLC5A11 SLC6A1 SLC6A15 SLC7A3 SLC7A7 SLC7A9 SLC9A2 SLCO4A1 SMAP2 SMARCAL1 SMARCC2
SMCR8 SMNDC1 SMS SNRPN SNUPN SNURF SNX10 SNX12 SNX24 SNX5 SOCS3 SOCS7 SOD2 SOX13 SOX2 SPARC SPARCL1 SPATS1 SPIC SPINT1 SPIRE2 SPP1 SPRED1 SPRED2 SPRY2
SPRY4 SPSB2 SRMS SRP14 SRSF11 SSBP3 SSPOP STAC2 STAG1 STAMBPL1 STARD4 STAT2 STEAP4 STK35 STK38 STK40 STMN2 STT3B SULF2 SUMO3 SUSD2 SYPL2 SYT14 SYT17 SYT3
TAF1C TAGLN2 TAPBP TARS2 TBC1D13 TBC1D9 TBL1X TBL1XR1 TBX20 TBX3 TBXT TCEA1 TCEA3 TCIRG1 TCL1A TDH TDRD3 TENT2 TERF2 TEX11 TEX264 TFPI TFPT TGIF2 TGM3
THAP2 THBS2 THY1 TIAL1 TIMM17B TJP2 TKTL1 TLCD1 TLE3 TLE4 TLE6 TM4SF5 TM9SF3 TMEFF1 TMEM131 TMEM138 TMEM161A TMOD3 TMPRSS11D TMX2 TNFAIP6 TNFAIP8 TNFRSF19 TOMM40L TOP3A
TPD52 TPRKB TRADD TRAK2 TRAP1 TRAPPC5 TRIM2 TRIM23 TRIM25 TRIM44 TRIM8 TRMT2A TSPAN14 TSPAN15 TSPAN17 TSPAN9 TTC23 TTL TTLL6 TUBB2B TUBB3 TUBB4B TUFM TUT1 TWSG1
TXNDC5 TXNL4A UBA3 UBB UBE2D3 UBE2O UBXN2A UCK2 UFD1 UFM1 UHRF2 ULK1 UNK UPP1 USP43 USP44 USP48 USP5 UTF1 UTP11 UTS2R VANGL1 VCP VEGFC VIM
VLDLR VMP1 WASF3 WDFY3 WDR47 WNT8A WRAP53 WSB2 XPO1 XRN2 YARS2 ZBTB32 ZBTB44 ZC3H3 ZC3HAV1 ZCRB1 ZDHHC14 ZFC3H1 ZFP36L1 ZFP37 ZFP42 ZFP57 ZIC2 ZIC5 ZNF148
ZNF280B ZNF280C ZNF830 ZSCAN2 ZW10

Experiment (factor, PMID, method, cell type, species): NANOG 18358816 CHIPCHIP MESC MOUSE
